# PMC6782008-aging-11-102254-s001.docx-0-BIDUS METASTASIS UP

Organism: Homo sapiens
Source: Enrichr library Rummagene signatures
Set type: gene sets mined from supplementary tables of open-access papers
Resource: https://rummagene.com/

Labelled up (128):
ADNP AMD1 ASF1B AURKA AZI2 AZIN1 BCL7A BIRC5 CBFB CBLL1 CBLL2 CCDC15 CCDC47 CCNB1 CCNB2 CDC23 CDK1 CEBPG CENPA CENPF CENPN CEP57 CHEK1 CKAP5 CSE1L
DBF4 DDX21 DEPDC1 DHFR DHFR2 DKC1 DLGAP5 DNAAF2 ECT2 EIF4A3 EIF4E ELAVL1 ERCC6L FANCI FEN1 G3BP1 GAS2L3 GMNN H2AZ1 HBS1L HMGB3 HMGXB4 HNRNPA2B1 HNRNPD HNRNPH3
HNRNPK HNRNPR HNRNPU HSF2 HSP90AA1 HSP90AA4P KCTD6 KHDRBS1 KIF11 KIF4A KIF4B KNL1 LARP4 LMNB1 MACROH2A1 MAD2L1 MAPK1 MAPKAPK5 MCM10 MCM6 MED14 MLLT10 MPHOSPH9 MRPL42 MTDH
NAP1L1 NDRG3 NEMP1 NONO NRAS NSD2 NUP153 ODC1 P4HA1 PATL1 PBK PPP2CA PRKDC PSMD10 PTGES3 RAB28 RABGGTB RACGAP1 RAE1 RBBP4 RCOR1 RFC4 RRM1 RRM2 RRN3
RRN3P2 SFPQ SMC1A SMC4 SMS SRSF2 SRSF9 SSRP1 TARDBP TFDP1 TFDP3 TFRC TMEM33 TPX2 TRA2B TSR1 TTF2 TUBGCP4 TYMS UBE2C UBXN2B VBP1 VDAC1 WAC WBP11
WDHD1 YBX1 YWHAE

Study: PMC6782008
